N6-(1,2-dicarboxyethyl)AMP AMP-lyase (fumarate-forming) activity
Bos taurus, Gene Ontology annotations

Catalysis of the reaction: N6-(1,2-dicarboxyethyl)AMP = fumarate + AMP.

Identifier: GO:0004018
Parent terms: is a amidine-lyase activity
Aspect: molecular function
Evidence codes: IBA biological aspect of ancestor; IEA electronic annotation

Genes annotated directly (1):
- ADSL (adenylosuccinate lyase): enables, IEA; IBA
